# skeletal muscle satellite cell migration

Organism: Gallus gallus
Source: Gene Ontology annotations
Aspect: biological process
Evidence codes: ISS sequence or structural similarity

The orderly movement of a skeletal muscle satellite cell from one site to another. Migration of these cells is a key step in the process of growth and repair of skeletal muscle cells.

Genes annotated directly (2):
- RHOC (ras homolog family member C): involved in, ISS
- SDC4 (syndecan 4): involved in, ISS

Identifier: GO:1902766
Parent terms: is a cell migration
